# Timothy syndrome

Organism: Rattus norvegicus
Source: Rat Genome Database disease ontology annotations
Evidence codes: ISO sequence orthology; ISS sequence or structural similarity

A syndrome characterized by cardiac, hand/foot, facial, and neurodevelopmental features that has material basis in heterozygous mutation in the CACNA1C gene on chromosome 12p13.33. The two forms are type 1 (classic) and type 2, a rare form that has material basis in mutations in a transcript variant of the CACNA1C gene.

Genes annotated directly (1):
- Cacna1c (calcium voltage-gated channel subunit alpha1 C): ISO from OMIM; ISO from ClinVar PMID:10343407; ISO from CTD PMID:15454078; 2 more

Identifier: DOID:0060173
Synonyms: long QT syndrome with syndactyly; TS
Parent terms: is a autosomal dominant disease; is a syndactyly; is a autistic disorder; is a long QT syndrome
